microRNA set: GO2000117 negative regulation of cysteine type endopeptidase activity
Species: Mus musculus
Database: miEAA, miRWalk GO mature

microRNAs (3):
mmu-miR-7b-5p, mmu-miR-9-5p, mmu-miR-181a-5p
